# SF295-central nervous system

Organism: Homo sapiens
Source: Enrichr library Achilles fitness
Set type: genes whose shRNA knockdown changes the fitness of a cancer cell line more than in other lines
Resource: http://www.broadinstitute.org/achilles

Fitness increased (176):
ABCC13, ABCC3, ACADL, ACO2, ADK, ALDH1B1, AP1S2, AP2M1, APBB3, ARAP1, ARCN1, ATP2A2, CARS1, CASP8, CCT5, CCT6A, CDC40, CDH20, CELA2B, CHN2, CIB4, COPA, COPE, COPS2, COPZ1,
CPA6, CSE1L, CX3CL1, CYP2A13, CYP51A1, DDB1, DDX18, DYNLL1, ECEL1, EEF2, EFTUD2, EIF2B1, EIF3E, EIF3F, EIF3I, EML2, ERBIN, ESM1, ESPL1, ETV6, FBXW11, FDPS, GADD45G, GALNS, GLYCTK,
GNA14, GNG7, HIF1A, HNF4G, HNRNPA1L2, HNRNPK, HNRNPL, HRK, HUWE1, IL9R, INTS3, KRR1, KRT17, KRT19, L3MBTL1, LAMP1, LARS1, LSM3, LSM4, LSM6, LYRM7, LZIC, MAD2L1, MADD, MDK,
MED14, MMP13, MMP26, MPL, NAA10, NACA2, NCBP2, NCOA2, NDC1, NIN, NOP16, NUP205, NUP214, NUP58, NUP93, OR2L13, PAFAH1B1, PAQR5, PCDH15, PCDHGA5, PDE4DIP, PDLIM5, PEX1, PFN1, PFN4,
PHB2, PI4KAP1, PIK3CD, PLA2G6, PLCD3, POLA1, POLE, POLR1B, POLR2E, PRPF31, PRPF38B, PSMA2, PSMA7, PSMB3, PSMB6, PSMC3, PSMC4, PSMD1, PSMD11, PSMD12, PSMD3, PSMD7, PTGER1, PTPN11, PUF60,
PVR, RAB23, RANBP2, RBM10, RBM22, RBM8A, RHOG, RNASE8, RPA3, RPAP1, RPL34, RPL5, RPS14, RPS8, RRAGC, SCN1B, SCO2, SEPTIN3, SF3A1, SFPQ, SIX6, SKA2, SLC15A4, SLC2A5, SLC30A8,
SLC35B1, SMAD2, SOS1, SRCAP, SRRT, SSBP2, SUPT6H, TAF2, THRAP3, TMED7, TMPRSS13, TMX3, TOMM40, TRAIP, TSPAN17, TUBB, TXNL4A, UBAP2, VARS1, VCP, VPS28, WBP11, XPNPEP3, ZCCHC9, ZNF345,
ZZEF1

Fitness decreased (55):
ANXA8, ARNT, B3GNT5, B4GALNT4, CABP1, CADM3, CDA, CDC25B, CDCA8, CDK19, CHGA, EPAS1, ERI1, ESX1, FBXO9, FOXD3, FOXE3, FOXK1, FREM1, GFUS, GLP1R, GVINP1, HAUS1, HCN1, HPR,
HSPA2, HTR4, IL25, INSM2, IPMK, IRF9, MAP7D1, MBD3, NECTIN4, PDF, PLXNB1, POU2F3, RAB35, RAC3, RASGEF1C, RNF168, SSX6P, SSX7, SYCP2L, TAF1A, TAS2R45, TEAD1, TIAM1, TNFSF11, TNP1,
TRUB2, UGT2B15, VEZF1, YES1, ZNF566
